microRNA set: Brain Neoplasms
Species: Homo sapiens
Database: miEAA, miRWalk Diseases mature

microRNAs (12):
- hsa-miR-124-3p
- hsa-miR-26a-5p
- hsa-miR-200a-3p
- hsa-miR-383-5p
- hsa-miR-296-5p
- hsa-miR-199b-5p
- hsa-miR-29a-3p
- hsa-miR-1258
- hsa-miR-15b-5p
- hsa-miR-34a-5p
- hsa-miR-137-3p
- hsa-miR-326
